Relations of Homo sapiens FCHO1 in MSigDB transcription factor motif sets, through Pathway Commons

FCHO1 has its expression controlled by ETS1; ETS2; ETV7; GABPA; GABPB2.